TP73 (tumor protein p73)
Homo sapiens, ChEA3 tissue library, lung

Content: genes co-expressed with the factor in samples of this tissue

Co-expressed genes (300):
SHISA7, TMEM179, ARHGAP33, GLB1L2, FOXN4, CHRNB2, PTPRT, REC8, ACTL6B, HCN3, IGSF9, PPM1E, CCDC74B, WNK2, KIF1A, CUX2, RIMBP2, CCDC74A, CELF3, ADGRL1, MYB, CHRM4, USP2, HES6, RIMS3,
SEMA6C, SCRT1, CFAP65, ESPN, MAP6, CDH22, KCNH3, LRRC71, HMGN2, RFX3, MAPK15, TCEAL5, HOXD10, FOXJ1, GAS2L2, DNAAF1, CROCC, TEKT2, ANKRD65, ATP2B3, NGB, NMNAT2, C11orf16, CFAP43, PASK,
WDR90, CFAP73, ARHGAP39, DLEC1, CCDC17, CCDC78, DNAI1, NSUN7, DDX1, GDAP1L1, VWA3A, KIF5A, KIF19, DRC3, PSIP1, UBE2QL1, CDHR3, SOWAHA, CFAP91, SRL, CFAP70, CRACDL, BEX1, MYCN, CFAP119,
ARHGAP32, ZBBX, FEV, ODAD3, DNAI2, LRRC46, ZFHX2, DRC1, MS4A8, PRPH, PDX1, ADAM22, PCDH8, ERICH3, SPAG8, RAB39A, C6orf118, CFAP57, CDKN1C, CR392000.1, RIBC1, PRR36, GRIK3, CCDC187, SPEF1,
PAK6, CFAP52, VWA5B2, MARCHF10, CFAP157, FOXO6, C2CD4C, CIMIP2B, PIDD1, RSPH1, CHST9, ODAD1, CCP110, GPR162, CROCC2, LRRC23, CAPS, VENTXP5, CCDC40, ALOX15, LRRC14B, PLEKHG7, WDR38, BSN, PLEKHS1,
LRRC10B, SPAG17, SAXO2, CFAP61, VWA3B, STOX1, PDZD4, IFT172, CARMIL3, MAP3K19, BRSK2, CFAP90, CCDC33, TEKT1, ODAD2, DCDC2B, KCNH4, HSPD1P21, CACNA1B, CERS6, NRXN2, CELSR2, MAZ, RAB36, CIBAR2,
CELSR3, C21orf58, C7orf57, CFAP46, LHFPL4, STMN1, CFAP53, CLSTN2, TTC21A, TSNAXIP1, DNAH10, MCM2, CFAP100, CCDC146, TMPRSS3, NPHP4, SERPINI2, CFAP276, CFAP44, SPAG6, CAMK2N2, ODAD4, RP11-467J12.4, STOML3, CFAP77,
JAG2, SEPTIN3, IFT122, SELENOV, DNAAF3, AC138969.4, LDLRAD1, SMG7, SLC25A29, CCDC92B, CIMIP1, CFAP58, ILF3, MAPK8IP2, SCGB1D2, MED25, CDHR4, KCNC1, DLL1, HOXD9, MAPK8IP1, CHD5, FANK1, RSPH4A, FAM216B,
CIMAP3, NWD1, CNGA4, PAX9, INSM1, SCGB1A1, SH3GL2, SYN1, SYNGAP1, DRC5, NASP, OR7E99P, PEX5L, UBXN10, TSPAN19, SPATA18, STMN3, TTLL9, NKAIN1, SBK1, GDI1, DNAH3, ECT2L, TUBA1A, PLXNB1,
HNRNPA3, DNALI1, DCST2, TUBB2B, CIMAP1B, NBAS, GRIK5, ZNF473, PRR29, PLEKHG4B, USP43, LRRC45, STXBP5L, CRMP1, MAT1A, KNDC1, DNAH9, DSCAML1, DUSP26, DNAH6, UNC79, CD164L2, KRT40, CFAP45, NEURL1B,
ST8SIA2, FHAD1, WDR49, PODXL2, RSPH10B, BEST4, TLX1, SLIT1, AKAP14, NEK10, FRMPD2, CLXN, EYA2, SYP, DZIP1L, SAXO4, SPMIP6, MDH1B, HOXC4, FXYD6, SPATS1, ZMYND10, WFDC6, TMEM231, CCDC177,
DTX3, ARHGEF19, DNAJA4, CTXN1, SLC44A4, DPYSL5, KDM4A, DNAH12, TMEM232, CDC42BPG, DLGAP3, GLS2, APOBEC4, C1orf87, CFAP263, CAPSL, NCAPD3, RABL2A, FAM163B, KLHL14, IL17RB, HOXC10, CDK5R2, CFAP126, DNAH2
